# mir-449

Organism: Gallus gallus
Source: miEAA, miRBase Family precursor

microRNAs (2):
gga-mir-449a gga-mir-449b
